cardiac atrium morphogenesis
Mus musculus, Gene Ontology annotations

The process in which the cardiac atrium is generated and organized. A cardiac atrium receives blood from a vein and pumps it to a cardiac ventricle.

Identifier: GO:0003209
Parent terms: is a cardiac chamber morphogenesis; part of cardiac atrium development
Child terms with annotated genes: cardiac atrium formation (2); cardiac right atrium morphogenesis (2); atrial cardiac muscle tissue morphogenesis (8); atrial septum morphogenesis (17)
Aspect: biological process
Evidence codes: IGI genetic interaction; IMP mutant phenotype

Genes annotated directly (7):
- Shox2 (SHOX homeobox 2): acts upstream of or within, IMP PMID:17372176
- Notch1 (notch 1): involved in, IMP PMID:20890042
- Ccm2l (cerebral cavernous malformation 2-like): acts upstream of or within, IGI with Heg1 (results in morphogenesis of heart atrium) PMID:22898778
- Dll4 (delta like canonical Notch ligand 4): involved in, IMP PMID:15466159
- Sos1 (SOS Ras/Rac guanine nucleotide exchange factor 1): acts upstream of or within, IMP PMID:9030684
- Heg1 (heart development protein with EGF-like domains 1): acts upstream of or within, IMP PMID:19151727; IGI with Ccm2l (results in morphogenesis of heart atrium) PMID:22898778
- Eng (endoglin): involved in, IMP PMID:19703439

Further genes annotated to more specific terms (26):
Acvr1, Bmp10, Bmp2, Bmpr2, Ccn1, Cfc1, Gata4, Gja5, Hey2, Isl1, Mesp1, Myh6, Nkx2-5, Nog, Notch2, Nsd2, Pitx2, Prox1, Smo, Sox4, Tbx20, Tbx5, Tgfb2, Tnnt2, Wnt2,
Zfpm1
